Transcription factor: Znf296 (zinc finger protein 296)
Species: Mus musculus
Database: TFLink, small- and large-scale evidence

Targets (289):
1700064H15Rik, 4933427D14Rik, Abhd6, Ackr4, Adap1, Adm2, Alox12, Alyref2, Amotl2, Anxa11, Apobec3, Arhgap9, Arhgef39, Armc9, Asns, Atp6v1e1, Azin2, Bag2, Bmpr2, Brwd1, Calcoco1, Calm1, Calm2, Calm3, Calu,
Cbr3, Cbx7, Cby1, Ccdc107, Ccdc146, Ccdc63, Ccnc, Cd37, Cd55, Cdc34, Cdc40, Cdyl, Cenatac, Chaf1b, Cisd1, Clcn7, Clcnka, Clk1, Cnpy4, Cntd1, Coa3, Commd9, Comtd1, Cpap, Cpeb2,
Cpsf4l, Cpt2, Cryba4, Ctbp2, Ctdsp1, Cyp39a1, Ddx18, Ddx3x, Ddx46, Def8, Dgke, Dhrs13, Dnah14, Dnajc17, Dnase1l1, Dnase2a, Dohh, Eddm13, Eif1a, Eny2, Epc2, Ephb4, Esp38, F11r, F2rl1,
Fam133b, Fam185a, Fam227a, Fblim1, Fbln7, Fbxo27, Fbxo30, Fbxw8, Foxp4, Gabarap, Gemin7, Gjc1, Glis2, Gls, Gm10717, Gm10720, Gm11168, Gm20431, Gm20715, Gm21738, Gm5113, Gns, Grcc10, Grn, Gtf3c6,
Gulp1, Gys1, Hat1, Hexb, Hmces, Homez, Hspd1, Hspe1, Igf2, Inf2, Insig1, Itga6, Kdm2b, Klhdc4, Knl1, Lamtor2, Lasp1, Lhfpl7, Lmo2, Ly6e, Ly6g6c, Man2c1, Manf, Marchf8, Mars2,
Max, Mcm7, Mdm2, Med1, Med4, Mitd1, Mmp14, Mrpl30, Mrpl44, Msln, Mtmr2, Myh10, Mymx, Myo10, Nav2, Nceh1, Ndc1, Nek4, Nfkbiz, Nsmaf, Nt5dc3, Nudt13, Nudt9, Oplah, P2ry2,
Paxbp1, Pcca, Pcdhga1, Pcolce, Pctp, Pde11a, Peds1, Pgk1, Phf12, Pimreg, Pipox, Pld2, Plekha4, Plekhf1, Plin2, Plpp1, Polg, Pou5f1, Ppp1r9a, Ppp3ca, Prcc, Prdm14, Prdm2, Prim2, Prpf18,
Prss48, Ptbp3, Ptov1, Ptpn23, Pxdn, Rab11a, Rab29, Rarg, Rbm25, Rbm47, Rcan1, Rcbtb1, Rdm1, Rgma, Rgs7, Rif1, Rimbp2, Rin1, Riok3, Rnf182, Rnf216, Rnf220, Rnf6, Rpl32, Rpl7,
Rpl7l1, Rplp0, Rps29, Rps3a1, Rwdd1, Schip1, Sema3b, Septin1, Sfxn5, Sgo2, Slc25a27, Slc25a33, Slc25a39, Slc29a3, Slc30a1, Slc61a1, Slco5a1, Slmap, Snrpd1, Sox7, Srpra, Stmn1, Ston1, Stx16, Suclg1,
Sumf1, Sun1, Tacc3, Taco1, Taf6, Tagln3, Taz, Tbx3, Tefm, Telo2, Tex14, Thap4, Thbs3, Timm13, Tirap, Tle6, Tmbim4, Tmc6, Tmed7, Tmem128, Tmem129, Tmem39a, Tmem62, Tnrc18, Top2b,
Tor1aip1, Triap1, Trim7, Trim71, Trmt44, Trpc4ap, Tspan15, Ttc39b, Txndc17, Uba2, Ubl7, Ubqln4, Upp1, Uqcc4, Usb1, Usf2, Usp8, Vps26c, Wasf1, Wdfy1, Wdr81, Wee1, Wfikkn1, Xaf1, Xbp1,
Xrn1, Zbtb7b, Zfp146, Zfp184, Zfp235, Zfp319, Zfp532, Zfp563, Zfp568, Zfp687, Zfp738, Zfp788, Zfyve19, Zscan22
